PMC2996902__F1
Homo sapiens, Harmonizome dataset PFOCR Pathway Figure Associations 2023

CoQ10 biosynthesis pathway (Pathway Figure Optical Character Recognition, )

Study: PMC2996902
Link: https://pfocr.wikipathways.org/figures/PMC2996902__F1.html
Set type: pathway

Genes (7):
PDSS1 COQ7 COQ6 COQ5 COQ2 COQ3 PDSS2
